GO term: dorsal/ventral pattern formation
Species: Canis lupus familiaris
Database: Gene Ontology annotations
Description: The regionalization process in which the areas along the dorsal/ventral axis are established that will lead to differences in cell differentiation. The dorsal/ventral axis is defined by a line that runs orthogonal to both the anterior/posterior and left/right axes. The dorsal end is defined by the upper or back side of an organism. The ventral end is defined by the lower or front side of an organism.
Identifier: GO:0009953
Synonyms: dorsal-ventral pattern formation; dorsoventral pattern formation
Parent terms: is a regionalization
Child terms with annotated genes: dorsal/ventral axis specification (2); spinal cord dorsal/ventral patterning (4); forebrain dorsal/ventral pattern formation (1); determination of dorsal/ventral asymmetry (4); determination of dorsal identity (3); determination of ventral identity (1)
Aspect: biological process
Evidence codes: IBA biological aspect of ancestor; IEA electronic annotation; ISS sequence or structural similarity

Genes annotated directly (3):
- NOG (noggin): involved in, IBA; IEA
- FBXL15 (F-box and leucine rich repeat protein 15): involved in, ISS
- CHRD (chordin): involved in, IBA; IEA

Genes annotated directly: involved in, IBA (5):
ACVR1 BMP1 BMPR1A FGF8 TLL2

Further genes annotated to more specific terms (10):
SMO, SIX3, CER1, ASCL1, DLL4, NBL1, AIDA, SMAD6, SFRP1, GREM1
